Set: visual
Species: Homo sapiens
Database: Harmonizome dataset GeneRIF Biological Term Annotations
Set type: biological term
Association: gene-biological term associations from literature-supported statements describing functions of genes
Measurement: association by literature curation

Genes (127):
- SYP (synaptophysin)
- SLC6A4 (solute carrier family 6 member 4)
- DLG4 (discs large MAGUK scaffold protein 4)
- GH1 (growth hormone 1)
- GRM6 (glutamate metabotropic receptor 6)
- NDUFB11 (NADH:ubiquinone oxidoreductase subunit B11)
- FMO4 (flavin containing dimethylaniline monoxygenase 4)
- CEP290 (centrosomal protein 290)
- GABRR3 (gamma-aminobutyric acid type A receptor subunit rho3)
- GLRA1 (glycine receptor alpha 1)
- CHM (CHM Rab escort protein)
- CHRNA4 (cholinergic receptor nicotinic alpha 4 subunit)
- NOS3 (nitric oxide synthase 3)
- NPTX2 (neuronal pentraxin 2)
- TXN (thioredoxin)
- CFH (complement factor H)
- GTF2I (general transcription factor IIi)
- RPE65 (retinoid isomerohydrolase RPE65)
- CHAT (choline O-acetyltransferase)
- ABCA4 (ATP binding cassette subfamily A member 4)
- CD36 (CD36 molecule (CD36 blood group))
- SOX9 (SRY-box transcription factor 9)
- CACNA1F (calcium voltage-gated channel subunit alpha1 F)
- RHO (rhodopsin)
- USH2A (usherin)
- APP (amyloid beta precursor protein)
- LGI1 (leucine rich glioma inactivated 1)
- TRPM1 (transient receptor potential cation channel subfamily M member 1)
- CMA1 (chymase 1)
- NDUFA1 (NADH:ubiquinone oxidoreductase subunit A1)
- PRKCZ (protein kinase C zeta)
- SNCA (synuclein alpha)
- EDN1 (endothelin 1)
- MT-ND6 (mitochondrially encoded NADH dehydrogenase 6)
- RELN (reelin)
- GPCPD1 (glycerophosphocholine phosphodiesterase 1)
- OCA2 (OCA2 melanosomal transmembrane protein)
- VHL (von Hippel-Lindau tumor suppressor)
- ANKK1 (ankyrin repeat and kinase domain containing 1)
- OPA1 (OPA1 mitochondrial dynamin like GTPase)
- OTX2 (orthodenticle homeobox 2)
- ADGRV1 (adhesion G protein-coupled receptor V1)
- PRPH2 (peripherin 2)
- SERPING1 (serpin family G member 1)
- SLC6A3 (solute carrier family 6 member 3)
- PAX6 (paired box 6)
- OPN4 (opsin 4)
- TP53 (tumor protein p53)
- RPGR (retinitis pigmentosa GTPase regulator)
- PITX3 (paired like homeodomain 3)
- RP2 (RP2 activator of ARL3 GTPase)
- CLN3 (CLN3 lysosomal/endosomal transmembrane protein, battenin)
- CCKAR (cholecystokinin A receptor)
- KCNJ10 (potassium inwardly rectifying channel subfamily J member 10)
- PVALB (parvalbumin)
- ARMS2 (age-related maculopathy susceptibility 2)
- MT-ND4 (mitochondrially encoded NADH dehydrogenase 4)
- RDH12 (retinol dehydrogenase 12)
- HTRA1 (HtrA serine peptidase 1)
- COMT (catechol-O-methyltransferase)
- TP63 (tumor protein p63)
- APOE (apolipoprotein E)
- C1QTNF5 (C1q and TNF related 5)
- TYR (tyrosinase)
- MECP2 (methyl-CpG binding protein 2)
- OPN1LW (opsin 1, long wave sensitive)
- SLC16A7 (solute carrier family 16 member 7)
- MKI67 (marker of proliferation Ki-67)
- DISC1 (DISC1 scaffold protein)
- KDR (kinase insert domain receptor)
- NTRK2 (neurotrophic receptor tyrosine kinase 2)
- ITGB3 (integrin subunit beta 3)
- SLC17A6 (solute carrier family 17 member 6)
- EYS (EGF-like photoreceptor maintenance factor)
- SNAP25 (synaptosome associated protein 25)
- MYO7A (myosin VIIA)
- OPN1MW (opsin 1, medium wave sensitive)
- BEST1 (bestrophin 1)
- FGFR2 (fibroblast growth factor receptor 2)
- STX1A (syntaxin 1A)
- CD40 (CD40 molecule)
- CLDN19 (claudin 19)
- DBH (dopamine beta-hydroxylase)
- NR2F1 (nuclear receptor subfamily 2 group F member 1)
- HTR2A (5-hydroxytryptamine receptor 2A)
- RS1 (retinoschisin 1)
- TGFB1 (transforming growth factor beta 1)
- TIMM8A (translocase of inner mitochondrial membrane 8A)
- AIPL1 (AIP like 1 HSP90 co-chaperone)
- GRIN2B (glutamate ionotropic receptor NMDA type subunit 2B)
- CHRM2 (cholinergic receptor muscarinic 2)
- CAV1 (caveolin 1)
- NF1 (neurofibromin 1)
- CCK (cholecystokinin)
- GPR143 (G protein-coupled receptor 143)
- MYOC (myocilin)
- CAV2 (caveolin 2)
- VEGFA (vascular endothelial growth factor A)
- SNCG (synuclein gamma)
- GTF2IRD1 (GTF2I repeat domain containing 1)
- NTSR1 (neurotensin receptor 1)
- PCCA (propionyl-CoA carboxylase subunit alpha)
- AVP (arginine vasopressin)
- CDKL5 (cyclin dependent kinase like 5)
- VSX2 (visual system homeobox 2)
- ADRA2B (adrenoceptor alpha 2B)
- MC1R (melanocortin 1 receptor)
- DRD2 (dopamine receptor D2)
- SERPINF1 (serpin family F member 1)
- IL6 (interleukin 6)
- ADAMTS13 (ADAM metallopeptidase with thrombospondin type 1 motif 13)
- NEFH (neurofilament heavy chain)
- MYP13 (myopia 13)
- RLBP1 (retinaldehyde binding protein 1)
- ACSL4 (acyl-CoA synthetase long chain family member 4)
- MTHFR (methylenetetrahydrofolate reductase)
- RBP3 (retinol binding protein 3)
- DTNBP1 (dystrobrevin binding protein 1)
- BDNF (brain derived neurotrophic factor)
- NOS1 (nitric oxide synthase 1)
- NRL (neural retina leucine zipper)
- CLCN7 (Cl-/H+ antiporter 7)
- GUCY2D (guanylate cyclase 2D, retinal)
- NOTCH3 (notch receptor 3)
- FMR1 (fragile X messenger ribonucleoprotein 1)
- SLC7A14 (solute carrier family 7 member 14)
- SLC27A1 (solute carrier family 27 member 1)
